Gene list: C39D10.7
Species: Caenorhabditis elegans
Database: WormEnrichr library PPI Hubs BioGRID 2018
Set type: interaction partners of the named gene

Genes (21):
cutl-20, arrd-8, lin-37, arrd-13, scrm-7, Y65B4A.7, daf-3, cks-1, sma-4, ZK849.1, gei-4, unc-97, apc-2, npp-25, alp-1, pqn-54, scrm-8, vbh-1, dlc-1, rpy-1, vab-3
